Organism: Saccharomyces cerevisiae S288C
Source: Saccharomyces Genome Database phenotype annotations

Genes whose perturbation gives this phenotype (252):
- AAT2: null, homozygous diploid, systematic mutation set PMID:22384333
- ADA2 (chromatin-binding transcription regulator ADA2): null, homozygous diploid, systematic mutation set PMID:22384333
- ADH1: null, homozygous diploid, systematic mutation set PMID:22384333
- AIM4: null, homozygous diploid, systematic mutation set PMID:22384333
- AKR1: null, homozygous diploid, systematic mutation set PMID:22384333
- ALG5: null, homozygous diploid, systematic mutation set PMID:22384333
- ANP1: null, homozygous diploid, systematic mutation set PMID:22384333
- ARC18 (Arc18p): null, homozygous diploid, systematic mutation set PMID:22384333
- ARD1: null, homozygous diploid, systematic mutation set PMID:22384333
- ARP5: null, homozygous diploid, systematic mutation set PMID:22384333
- ASC1: null, homozygous diploid, systematic mutation set PMID:22384333
- ATG15: null, homozygous diploid, systematic mutation set PMID:22384333
- ATG17: null, homozygous diploid, systematic mutation set PMID:22384333
- BBC1: null, homozygous diploid, systematic mutation set PMID:22384333
- BEM4: null, homozygous diploid, systematic mutation set PMID:22384333
- BNI1: null, homozygous diploid, systematic mutation set PMID:22384333
- BRO1: null, homozygous diploid, systematic mutation set PMID:22384333
- BSC1: null, homozygous diploid, systematic mutation set PMID:22384333
- BSD2: null, homozygous diploid, systematic mutation set PMID:22384333
- BST1 (Bst1p): null, homozygous diploid, systematic mutation set PMID:22384333
- BUD32: null, homozygous diploid, systematic mutation set PMID:22384333
- CAP1: null, homozygous diploid, systematic mutation set PMID:22384333
- CCR4: null, homozygous diploid, systematic mutation set PMID:22384333
- CDC26: null, homozygous diploid, systematic mutation set PMID:22384333
- CHD1: null, homozygous diploid, systematic mutation set PMID:22384333
- CHO1: null, classical genetics, ethanolamine-containing | heat shock (37°C) PMID:28065784
- CIN2: null, homozygous diploid, systematic mutation set PMID:22384333
- CLA4: null, homozygous diploid, systematic mutation set PMID:22384333
- CLB2 (B-type cyclin CLB2): null, homozygous diploid, systematic mutation set PMID:22384333
- CLB5: null, homozygous diploid, systematic mutation set PMID:22384333
- CLC1: null, homozygous diploid, systematic mutation set PMID:22384333
- CSF1: null, homozygous diploid, systematic mutation set PMID:22384333
- CTP1 (Ctp1p): null, homozygous diploid, systematic mutation set PMID:22384333
- DBF2: null, homozygous diploid, systematic mutation set PMID:22384333
- DEF1: null, homozygous diploid, systematic mutation set PMID:22384333
- DHH1 (DExD/H-box ATP-dependent RNA helicase DHH1): null, homozygous diploid, systematic mutation set PMID:22384333
- DIP5: null, homozygous diploid, systematic mutation set PMID:22384333
- DOA1: null, homozygous diploid, systematic mutation set PMID:22384333
- DOA4 (ubiquitin-specific protease DOA4): null, homozygous diploid, systematic mutation set PMID:22384333
- DOM34: null, homozygous diploid, systematic mutation set PMID:22384333
- ECM33: null, homozygous diploid, systematic mutation set PMID:22384333
- EFT2: null, homozygous diploid, systematic mutation set PMID:22384333
- ELO2: null, homozygous diploid, systematic mutation set PMID:22384333
- EMA17: null, homozygous diploid, systematic mutation set PMID:22384333
- END3: null, homozygous diploid, systematic mutation set PMID:22384333
- EPS1: null, homozygous diploid, systematic mutation set PMID:22384333
- ERG2: null, homozygous diploid, systematic mutation set PMID:22384333
- ERG3: null, homozygous diploid, systematic mutation set PMID:22384333
- ERG4: null, homozygous diploid, systematic mutation set PMID:22384333
- ERG6: null, homozygous diploid, systematic mutation set PMID:22384333
- FAB1: null, homozygous diploid, systematic mutation set PMID:22384333
- FIS1: null, homozygous diploid, systematic mutation set PMID:22384333
- FMC1: null, homozygous diploid, systematic mutation set PMID:22384333
- FYV4: null, homozygous diploid, systematic mutation set PMID:22384333
- GCN5 (histone acetyltransferase GCN5): null, homozygous diploid, systematic mutation set PMID:22384333
- GET3: null, homozygous diploid, systematic mutation set PMID:22384333
- GIM5: null, homozygous diploid, systematic mutation set PMID:22384333
- GIT1: null, homozygous diploid, systematic mutation set PMID:22384333
- GLO1: null, classical genetics PMID:18791196; null, homozygous diploid, systematic mutation set PMID:22384333
- GLO2: null, homozygous diploid PMID:9261170
- GLO4: null, homozygous diploid PMID:9261170
- GPP1: null, homozygous diploid, systematic mutation set PMID:22384333
- GRR1 (SCF ubiquitin ligase complex subunit GRR1): null, homozygous diploid, systematic mutation set PMID:22384333
- GSH1: null, classical genetics PMID:8824231; null, homozygous diploid, systematic mutation set PMID:22384333
- GSH2: null, classical genetics PMID:8824231
- GVP36: null, homozygous diploid, systematic mutation set PMID:22384333
- HCM1: null, homozygous diploid, systematic mutation set PMID:22384333
- HEL2: null, homozygous diploid, systematic mutation set PMID:22384333
- HFI1 (Hfi1p): null, homozygous diploid, systematic mutation set PMID:22384333
- HOG1: null, homozygous diploid, systematic mutation set PMID:22384333
- HOM6: null, homozygous diploid, systematic mutation set PMID:22384333
- HPM1: null, homozygous diploid, systematic mutation set PMID:22384333
- HPR1: null, homozygous diploid, systematic mutation set PMID:22384333
- HSP31: null, classical genetics PMID:26370081; overexpression, classical genetics PMID:26370081
- HSP32: null, classical genetics PMID:26370081
- IES6: null, homozygous diploid, systematic mutation set PMID:22384333
- IRA2: null, homozygous diploid, systematic mutation set PMID:22384333
- IRC13: null, homozygous diploid, systematic mutation set PMID:22384333
- ISC1 (inositol phosphosphingolipid phospholipase): null, homozygous diploid, systematic mutation set PMID:22384333
- JJJ2: null, homozygous diploid, systematic mutation set PMID:22384333
- LAS21 (mannose-ethanolamine phosphotransferase LAS21): null, homozygous diploid, systematic mutation set PMID:22384333
- LDB19: null, homozygous diploid, systematic mutation set PMID:22384333
- LEA1: null, homozygous diploid, systematic mutation set PMID:22384333
- LSM1: null, homozygous diploid, systematic mutation set PMID:22384333
- LSM6: null, homozygous diploid, systematic mutation set PMID:22384333
- LSM7: null, homozygous diploid, systematic mutation set PMID:22384333
- LTE1 (mitotic regulator LTE1): null, homozygous diploid, systematic mutation set PMID:22384333
- MAF1: null, homozygous diploid, systematic mutation set PMID:22384333
- MAL31: null, homozygous diploid, systematic mutation set PMID:22384333
- MEC1: null, classical genetics, increased sensitivity to methylglyoxal; experiment done in an sml1 null mutant background in order t PMID:37918324
- MED1: null, homozygous diploid, systematic mutation set PMID:22384333
- MIG1: null, homozygous diploid, systematic mutation set PMID:22384333
- MMS1: null, homozygous diploid, systematic mutation set PMID:22384333
- MMS22: null, homozygous diploid, systematic mutation set PMID:22384333
- MMS4: null, homozygous diploid, systematic mutation set PMID:22384333
- MNN10: null, homozygous diploid, systematic mutation set PMID:22384333
- MNN11: null, homozygous diploid, systematic mutation set PMID:22384333
- MOG1: null, homozygous diploid, systematic mutation set PMID:22384333
- MRE11: null, homozygous diploid, systematic mutation set PMID:22384333
- MSL1: null, homozygous diploid, systematic mutation set PMID:22384333
- MUS81: null, homozygous diploid, systematic mutation set PMID:22384333
- NAM2: null, homozygous diploid, systematic mutation set PMID:22384333
- NAT1: null, homozygous diploid, systematic mutation set PMID:22384333
- NBP2: null, homozygous diploid, systematic mutation set PMID:22384333
- NGG1: null, homozygous diploid, systematic mutation set PMID:22384333
- NOT5: null, homozygous diploid, systematic mutation set PMID:22384333
- NPL3: null, homozygous diploid, systematic mutation set PMID:22384333
- NPP1: null, homozygous diploid, systematic mutation set PMID:22384333
- NUM1: null, homozygous diploid, systematic mutation set PMID:22384333
- NUP133: null, homozygous diploid, systematic mutation set PMID:22384333
- NUP170: null, homozygous diploid, systematic mutation set PMID:22384333
- NUP60: null, homozygous diploid, systematic mutation set PMID:22384333
- NUP84: null, homozygous diploid, systematic mutation set PMID:22384333
- OCH1: null, homozygous diploid, systematic mutation set PMID:22384333
- OPI9: null, homozygous diploid, systematic mutation set PMID:22384333
- PAH1: null, homozygous diploid, systematic mutation set PMID:22384333
- PAT1: null, homozygous diploid, systematic mutation set PMID:22384333
- PBS2 (mitogen-activated protein kinase kinase PBS2): null, homozygous diploid, systematic mutation set PMID:22384333
- PDE2: null, homozygous diploid, systematic mutation set PMID:22384333
- PEP12: null, homozygous diploid, systematic mutation set PMID:22384333
- PEP3: null, homozygous diploid, systematic mutation set PMID:22384333
- PER1 (Per1p): null, homozygous diploid, systematic mutation set PMID:22384333
- PIN2: null, homozygous diploid, systematic mutation set PMID:22384333
- PMP3: null, homozygous diploid, systematic mutation set PMID:22384333
- POP2: null, homozygous diploid, systematic mutation set PMID:22384333
- PPZ1: null, homozygous diploid, systematic mutation set PMID:22384333
- PSY4: null, homozygous diploid, systematic mutation set PMID:22384333
- PTC1: null, homozygous diploid, systematic mutation set PMID:22384333
- PTC6: null, homozygous diploid, systematic mutation set PMID:22384333
- QRI5: null, homozygous diploid, systematic mutation set PMID:22384333
- RAD1: null, homozygous diploid, systematic mutation set PMID:22384333
- RAD14: null, homozygous diploid, systematic mutation set PMID:22384333
- RAD18: null, homozygous diploid, systematic mutation set PMID:22384333
- RAD4 (Rad4p): null, homozygous diploid, systematic mutation set PMID:22384333
- RAD5 (DNA helicase RAD5): null, homozygous diploid, systematic mutation set PMID:22384333
- RAD50: null, homozygous diploid, systematic mutation set PMID:22384333
- RAD51: null, homozygous diploid, systematic mutation set PMID:22384333
- RAD52: null, homozygous diploid, systematic mutation set PMID:22384333
- RAD54: null, homozygous diploid, systematic mutation set PMID:22384333
- RAD55 (putative DNA-dependent ATPase RAD55): null, homozygous diploid, systematic mutation set PMID:22384333
- RAD57: null, homozygous diploid, systematic mutation set PMID:22384333
- RAD59: null, homozygous diploid, systematic mutation set PMID:22384333
- RAD6: null, homozygous diploid, systematic mutation set PMID:22384333
- RBK1: null, homozygous diploid, systematic mutation set PMID:22384333
- RCI37 (Rci37p): null, homozygous diploid, systematic mutation set PMID:22384333
- REF2: null, homozygous diploid, systematic mutation set PMID:22384333
- REG1: null, homozygous diploid, systematic mutation set PMID:22384333
- RHB1: null, homozygous diploid, systematic mutation set PMID:22384333
- RIM101: null, homozygous diploid, systematic mutation set PMID:22384333
- RIM15: null, homozygous diploid, systematic mutation set PMID:22384333
- RNR1: null, homozygous diploid, systematic mutation set PMID:22384333
- RPB4: null, homozygous diploid, systematic mutation set PMID:22384333
- RPB9: null, homozygous diploid, systematic mutation set PMID:22384333
- RPL20A: null, homozygous diploid, systematic mutation set PMID:22384333
- RPL34B: null, homozygous diploid, systematic mutation set PMID:22384333
- RPL40A: null, homozygous diploid, systematic mutation set PMID:22384333
- RPL6A: null, homozygous diploid, systematic mutation set PMID:22384333
- RPN4 (stress-regulated transcription factor RPN4): null, homozygous diploid, systematic mutation set PMID:22384333
- RRT12: null, homozygous diploid, systematic mutation set PMID:22384333
- RTT101: null, homozygous diploid, systematic mutation set PMID:22384333
- RVS161: null, homozygous diploid, systematic mutation set PMID:22384333
- RVS167: null, homozygous diploid, systematic mutation set PMID:22384333
- SAC1: null, homozygous diploid, systematic mutation set PMID:22384333
- SAC6: null, homozygous diploid, systematic mutation set PMID:22384333
- SEC22 (SNAP receptor SEC22): null, homozygous diploid, systematic mutation set PMID:22384333
- SFA1 (bifunctional alcohol dehydrogenase/S-(hydroxymethyl)glutathione dehydrogenase): null, homozygous diploid, systematic mutation set PMID:22384333
- SGF73: null, homozygous diploid, systematic mutation set PMID:22384333
- SGS1: null, homozygous diploid, systematic mutation set PMID:22384333
- SHE4: null, homozygous diploid, systematic mutation set PMID:22384333
- SHP1: null, homozygous diploid, systematic mutation set PMID:22384333
- SIC1: null, homozygous diploid, systematic mutation set PMID:22384333
- SKI2: null, homozygous diploid, systematic mutation set PMID:22384333
- SKI3: null, homozygous diploid, systematic mutation set PMID:22384333
- SKI7: null, homozygous diploid, systematic mutation set PMID:22384333
- SKI8: null, homozygous diploid, systematic mutation set PMID:22384333
- SLA2: null, homozygous diploid, systematic mutation set PMID:22384333
- SLH1: null, homozygous diploid, systematic mutation set PMID:22384333
- SLT2: null, homozygous diploid, systematic mutation set PMID:22384333
- SLX5: null, homozygous diploid, systematic mutation set PMID:22384333
- SMI1: null, homozygous diploid, systematic mutation set PMID:22384333
- SNF12: null, homozygous diploid, systematic mutation set PMID:22384333
- SNF2: null, homozygous diploid, systematic mutation set PMID:22384333
- SNF7: null, homozygous diploid, systematic mutation set PMID:22384333
- SNF8: null, homozygous diploid, systematic mutation set PMID:22384333
- SNO4 (glutathione-independent methylglyoxalase family protein): null, classical genetics PMID:26370081
- SOD1 (superoxide dismutase SOD1): null, homozygous diploid, systematic mutation set PMID:22384333
- SPS18: null, homozygous diploid, systematic mutation set PMID:22384333
- SPT3: null, homozygous diploid, systematic mutation set PMID:22384333
- SPT7: null, homozygous diploid, systematic mutation set PMID:22384333
- SQS1 (Sqs1p): null, homozygous diploid, systematic mutation set PMID:22384333
- SRB5: null, homozygous diploid, systematic mutation set PMID:22384333
- SRB8: null, homozygous diploid, systematic mutation set PMID:22384333
- SRC1: null, homozygous diploid, systematic mutation set PMID:22384333
- SRN2 (ESCRT-I subunit protein SRN2): null, homozygous diploid, systematic mutation set PMID:22384333
- SRO9: null, homozygous diploid, systematic mutation set PMID:22384333
- SRS2: null, homozygous diploid, systematic mutation set PMID:22384333
- SRV2: null, homozygous diploid, systematic mutation set PMID:22384333
- SSK1: null, homozygous diploid, systematic mutation set PMID:22384333
- STP22: null, homozygous diploid, systematic mutation set PMID:22384333
- SWI3 (Swi3p): null, homozygous diploid, systematic mutation set PMID:22384333
- SWM1: null, homozygous diploid, systematic mutation set PMID:22384333
- TDA5: null, homozygous diploid, systematic mutation set PMID:22384333
- THO2 (Tho2p): null, homozygous diploid, systematic mutation set PMID:22384333
- THP2: null, homozygous diploid, systematic mutation set PMID:22384333
- THR1: null, homozygous diploid, systematic mutation set PMID:22384333
- TOR1: null, classical genetics, fructose containing media, no hormetic response; extremely low survival of yeast cells after incubation with methylglyoxal at a PMID:32231465; null, classical genetics, glucose containing media, peak hormetic response at 0.5-1 mM methylglyoxal PMID:32231465
- TOR2: null, classical genetics, fructose containing media, no hormetic response; extremely low survival of yeast cells after incubation with methylglyoxal at a PMID:32231465; null, classical genetics, glucose containing media, peak hormetic response at 0.5-1 mM methylglyoxal PMID:32231465
- TPS2: null, homozygous diploid, systematic mutation set PMID:22384333
- TRM1: null, homozygous diploid, systematic mutation set PMID:22384333
- TRM82 (Trm82p): null, homozygous diploid, systematic mutation set PMID:22384333
- TVS1: null, homozygous diploid, systematic mutation set PMID:22384333
- UBX2: null, homozygous diploid, systematic mutation set PMID:22384333
- UBX4: null, homozygous diploid, systematic mutation set PMID:22384333
- UME6: null, homozygous diploid, systematic mutation set PMID:22384333
- URE2: null, homozygous diploid, systematic mutation set PMID:22384333
- VAC14: null, homozygous diploid, systematic mutation set PMID:22384333
- VAC7: null, homozygous diploid, systematic mutation set PMID:22384333
- VMS1: null, homozygous diploid, systematic mutation set PMID:22384333
- VPS15: null, homozygous diploid, systematic mutation set PMID:22384333
- VPS16: null, homozygous diploid, systematic mutation set PMID:22384333
- VPS20 (ESCRT-III subunit protein VPS20): null, homozygous diploid, systematic mutation set PMID:22384333
- VPS25: null, homozygous diploid, systematic mutation set PMID:22384333
- VPS28: null, homozygous diploid, systematic mutation set PMID:22384333
- VPS30: null, homozygous diploid, systematic mutation set PMID:22384333
- VPS33: null, homozygous diploid, systematic mutation set PMID:22384333
- VPS34: null, homozygous diploid, systematic mutation set PMID:22384333
- VPS36: null, homozygous diploid, systematic mutation set PMID:22384333
- VPS65: null, homozygous diploid, systematic mutation set PMID:22384333
- VPS8 (CORVET complex membrane-binding subunit VPS8): null, homozygous diploid, systematic mutation set PMID:22384333
- VRP1: null, homozygous diploid, systematic mutation set PMID:22384333
- WHI2: null, homozygous diploid, systematic mutation set PMID:22384333
- YAP1: null, homozygous diploid, systematic mutation set PMID:22384333
- YBR099C: null, homozygous diploid, systematic mutation set PMID:22384333
- YCL001W-A: null, homozygous diploid, systematic mutation set PMID:22384333
- YCR050C: null, homozygous diploid, systematic mutation set PMID:22384333
- YCR087C-A: null, homozygous diploid, systematic mutation set PMID:22384333
- YCR087W: null, homozygous diploid, systematic mutation set PMID:22384333
- YDJ1: null, homozygous diploid, systematic mutation set PMID:22384333
- YDL023C: null, homozygous diploid, systematic mutation set PMID:22384333
- YDL041W: null, homozygous diploid, systematic mutation set PMID:22384333
- YDR048C: null, homozygous diploid, systematic mutation set PMID:22384333
- YGL214W: null, homozygous diploid, systematic mutation set PMID:22384333
- YGR164W: null, homozygous diploid, systematic mutation set PMID:22384333
- YIH1: null, homozygous diploid, systematic mutation set PMID:22384333
- YJL175W: null, homozygous diploid, systematic mutation set PMID:22384333
- YJR018W: null, homozygous diploid, systematic mutation set PMID:22384333
- YKE2: null, homozygous diploid, systematic mutation set PMID:22384333
- YLR235C: null, homozygous diploid, systematic mutation set PMID:22384333
- YLR358C: null, homozygous diploid, systematic mutation set PMID:22384333
- YML094C-A: null, homozygous diploid, systematic mutation set PMID:22384333
- YMR031W-A: null, homozygous diploid, systematic mutation set PMID:22384333
- YPK1: null, homozygous diploid, systematic mutation set PMID:22384333

Phenotype: resistance to chemicals: decreased (methylglyoxal)
Parent terms: is a resistance to chemicals: decreased
